GO term: diamine N-acetyltransferase activity
Species: Drosophila melanogaster
Database: Gene Ontology annotations
Description: Catalysis of the reaction: an alkane-alpha,omega-diamine + acetyl-CoA = an N-acetylalkane-alpha,omega-diamine + CoA + H+.
Identifier: GO:0004145
Synonyms: diamine acetyltransferase activity
Parent terms: is a N-acetyltransferase activity
Aspect: molecular function
Evidence codes: ISS sequence or structural similarity

Genes annotated directly (1):
- CG4210 (uncharacterized protein): enables, ISS
